# HMX1 (H6 family homeobox 1)

Organism: Homo sapiens
Source: DoRothEA, low-confidence levels D and E
Confidence scale: A (highest, curated) to E (lowest, predicted from motifs or co-expression)

Confidence E, positive mode of regulation (406):
A2M AADAT ABCA10 ABCC4 ABI2 ACR ADD1 ADH1A ADIPOQ AFAP1L1 AFAP1L2 AGA AKAP6 AKR1C3 ALLC ANAPC5 ANGPT1 ANK3 ANKRD44 APLN ARHGAP28 ASB3 ATMIN ATP13A3 ATP2B2
ATP6AP1 ATP9B AUTS2 BATF2 BCDIN3D BDH1 BEST3 BRD9 C4orf17 C6orf15 CAAP1 CABCOCO1 CACNG5 CAPRIN2 CASP14 CCDC14 CCDC146 CCDC150 CCR1 CD302 CDH12 CDH18 CDK11A CDK11B CDKL1
CDR2L CDS2 CEP350 CER1 CERS6 CFAP161 CFAP299 CHD6 CHRM5 CMIP CNR1 CNTRL COL27A1 COPS5 COQ8B CORIN CP CPNE3 CPQ CPS1 CRAMP1 CRB3 CSF1R CSN3 CTDSPL2
CTPS2 CWH43 CXCR3 CYBB CYP2B6 DAGLB DGKB DHRS7 DHX32 DIAPH2 DIAPH3 DICER1 DLG2 DLG3 DLGAP1 DLX5 DMKN DMRTB1 DNAH5 DNAJB7 DPH1 DRC12 DUSP4 ELF3 ELL2
ENPP2 EPN1 ERBB3 ERCC5 ERG ERGIC1 ETV5 FABP2 FAR2 FBXL13 FCER1A FER FGF7 FLNB FOXP1 FPR3 FRAS1 FREM2 FRMD1 FUT4 GABRA1 GALNT15 GALNT5 GAS2 GATM
GHR GLCCI1 GOLGA6L9 GPATCH2 GPC1 GPCPD1 GPM6A GPR137 GPR156 GPR18 GPR39 GPRC6A GRIP1 GRIP2 GRWD1 H3C2 HDAC8 HEMGN HLA-DPA1 HLA-DQA2 HMCN1 HNRNPU HOXB8 HOXD1 HSD11B1
HSP90AB1 ICE2 ID1 IDH3A IDS IFNAR1 IFT57 IFT88 IKZF4 IL11RA IL17B IL23R IMMT IPCEF1 IRX5 ISCU ITGB1 KCNH1 KCTD1 KDELR2 KDM5A KDR KEL KIAA1671 KIF26A
KIF3A KLHL2 KMT2A KRTAP1-3 KRTAP2-3 KTI12 LCE2D LETMD1 LGALS3 LIMS1 LINC03041 LMBRD2 LMTK1 LPAR1 LRRCC1 LSM12 MACC1 MACF1 MAP3K9 MARCHF10 MASP1 MAT2B MB MGLL MIA2
MIB2 MMS22L MON1A MRPL27 MTIF3 MTPAP MYO18A NAIP NBPF11 NBPF20 NBPF9 NCOA7 NDRG4 NDUFV3 NFYA NHLRC3 NOL4 NOXO1 NPAS2 NPHP4 NRAS NT5C1B-RDH14 NTS NUAK2 NUDT5
OARD1 ODAD2 OR10C1 OR10H3 OR11G2 OR51A4 OR51F2 OR6C3 OR7E24 OR8D2 PAK3 PAPLN PCDH11Y PCED1B PDCD6IP PDE7B PDIA5 PDS5A PDYN PGBD1 PHF20L1 PHKG1 PIWIL4 PLCZ1 PLEKHM1
PMEPA1 PMVK POC1A PPFIBP2 PPME1 PPOX PPP4R3B PPP6R2 PRKACG PRKCH PROSER1 PRPSAP2 PRR30 PRR32 PRSS58 PSME4 PSMG1 PTCH1 PTGES2 RAB3GAP2 RABGGTB RABIF RANBP3L RAPGEF2 RARS1
RAX2 RCAN2 RGS3 RIF1 RIMS2 RIPPLY2 RORB RPS4Y1 RPUSD4 RTN4 RUNX1 SAMD11 SAMD14 SART3 SASH1 SCARA5 SCFD1 SCGN SCN2A SDAD1 SEC14L1 SEC63 SEPHS1 SERINC5 SERPINI2
SHANK1 SHROOM3 SLC11A2 SLC16A4 SLC25A37 SLC2A8 SLC30A10 SLC30A4 SLC30A5 SLC38A9 SLC6A2 SMAD7 SMC5 SMIM20 SNX13 SOAT1 SP5 SPATA12 SPATA7 SPIDR SREK1 SRI SRPRB ST13 ST6GAL2
STEAP4 STIP1 STK39 STT3A SYCP2L SYNE2 SYTL4 SZRD1 TANC1 TANGO2 TAOK1 TAS2R30 TAS2R46 TAX1BP3 TEP1 TESK2 TFAP2A THAP9 THOC2 TIE1 TIMD4 TINAG TIPARP TLE4 TLK2
TLL1 TLR8 TMCO4 TMEM107 TMEM109 TMEM14B TMEM244 TMEM267 TMEM92 TMT1A TNIP3 TNRC6B TOMM34 TOMM70 TPO TRABD2A TRDMT1 TRIM50 TRIML2 TRIQK TRPM3 TSHZ1 TSPAN3 TUSC3 UBA5
UBAP2 UBAP2L UBE2E1 UBE2L6 UBTF UGT1A1 USP54 UTRN UTY VHL VMA21 VPS8 WDR11 WDR13 WEE2 XG XPNPEP3 ZBTB9 ZC3H12C ZC3H12D ZFC3H1 ZFP37 ZHX3 ZMIZ1 ZMYM2
ZNF558 ZNF563 ZNF592 ZNF644 ZNRF4 ZSWIM2
